Cutaneotrichosporon cutaneum: curated Gene Ontology annotations
Source: UniProt-GOA
Evidence codes: EXP inferred from experiment; ISS sequence or structural similarity

carbamoyl-phosphate synthase (ammonia) activity (molecular function, GO:0004087)
- argA (Carbamoyl phosphate synthase arginine-specific large chain): enables, ISS

carbamoyl-phosphate synthase (glutamine-hydrolyzing) activity (molecular function, GO:0004088)
- argA: enables, ISS

phenol 2-monooxygenase activity (molecular function, GO:0018662)
- P15245 (Phenol hydroxylase): enables, EXP PMID:2022646; enables, EXP PMID:7851397; enables, EXP PMID:4146224
